Organism: Homo sapiens
Source: miEAA, miRTarBase mature

microRNAs (33):
- hsa-miR-6818-5p
- hsa-miR-98-5p
- hsa-miR-5580-5p
- hsa-miR-181d-5p
- hsa-miR-4458
- hsa-miR-370-3p
- hsa-miR-335-5p
- hsa-miR-4500
- hsa-miR-6831-5p
- hsa-let-7b-5p
- hsa-miR-26b-5p
- hsa-miR-125a-5p
- hsa-let-7a-5p
- hsa-let-7d-5p
- hsa-miR-3611
- hsa-miR-147a
- hsa-miR-125b-5p
- hsa-let-7c-5p
- hsa-let-7g-5p
- hsa-miR-6072
- hsa-miR-6893-3p
- hsa-miR-543
- hsa-miR-4451
- hsa-miR-593-5p
- hsa-let-7i-5p
- hsa-miR-3927-3p
- hsa-miR-3692-5p
- hsa-let-7e-5p
- hsa-miR-203a-3p
- hsa-miR-6804-3p
- hsa-miR-4709-3p
- hsa-miR-6891-3p
- hsa-let-7f-5p

microRNA set: ARID3B
